GO term: nucleocytoplasmic transport
Species: Sus scrofa
Database: Gene Ontology annotations
Description: The directed movement of molecules between the nucleus and the cytoplasm.
Identifier: GO:0006913
Parent terms: is a nuclear transport
Child terms with annotated genes: nuclear export (105); import into nucleus (75)
Aspect: biological process
Evidence codes: IBA biological aspect of ancestor; IEA electronic annotation

Genes annotated directly (2):
- ANP32A (acidic nuclear phosphoprotein 32 family member A): involved in, IBA
- LOC102159943 (nucleoporin p58/p45): involved in, IEA; IBA

Genes annotated directly: involved in, IEA (20):
- CITED1 (Cbp/p300 interacting transactivator with Glu/Asp rich carboxy-terminal domain 1)
- NDC1 (NDC1 transmembrane nucleoporin)
- NPM1 (nucleophosmin 1)
- NUP155 (nucleoporin 155)
- NUP160 (nucleoporin 160)
- NUP205 (nucleoporin 205)
- NUP35 (nucleoporin 35)
- NUP62CL (nucleoporin 62 C-terminal like)
- NUP88 (nucleoporin 88)
- NUP98 (nucleoporin 98 and 96 precursor)
- NUTF2 (nuclear transport factor 2)
- NXT1 (nuclear transport factor 2 like export factor 1)
- NXT2 (nuclear transport factor 2 like export factor 2)
- RAN (RAN, member RAS oncogene family)
- RANBP1 (RAN binding protein 1)
- RANBP17 (RAN binding protein 17)
- RGS14 (regulator of G protein signaling 14)
- XPO1 (exportin 1)
- XPO7 (exportin 7)
- XPOT (exportin for tRNA)

Further genes annotated to more specific terms (136):
HIKESHI, PHAX, YTHDC1, AKIRIN2, SDAD1, IPO13, A0A8W4FJ50, SPRN, KPNA2, MALT1, KPNA6, FAM53C, DDX39B, F1RYG7, RBM8A, NUP62, F1RYG3, RANBP6, LTV1, TENT4B, NUP107, XPO4, A0A8W4FGL5, STAT3, FAM53A,
THOC1, XPO5, CDKN1A, LSG1, STRADB, RBM15B, BCL3, KPNA3, ATF2, ZDHHC18, NOTCH1, KPNB1, GLE1, A0A8W4F7V8, KPNA4, POLDIP3, NUP214, EIF6, APPL2, IPO9, THOC3, TNPO1, TPR, NUP188, RANBP3L,
NCBP3, ENY2, PCID2, IPO4, THOC6, CSE1L, NUP153, RANGAP1, A0A8W4FRL2, NCBP1, THOC5, PRICKLE1, PTTG1IP, NXF1, NUP85, DDX25, A0A5G2QIU1, A0A8W4F892, RGPD4, SNUPN, NCBP2L, SQSTM1, HNRNPA1, FYTTD1, PABPN1,
EIF4ENIF1, NUP93, XPO6, SEC13, SIRT6, SARNP, CCHCR1, EGR2, LOC110258677, RITA1, NUP133, CHTOP, TERT, IPO5, ZC3H11D, RAE1, NUP42, PKD1, MAGOH, TMCO6, A0A8W4FF30, TNPO3, KPNA7, NCBP2, SSB,
FMR1, KPNA5, FAM53B, ANKLE1, IPO8, NOP9, ATXN1, LZTS2, F1SRM6, NPAP1, LOC100524144, IPO11, STRADA, NUP50, MCM3AP, ZC3H11A, THOC2, DDX39A, KPNA1, SRSF3, NEMF, E2F3, SEM1, MMP12, CALR,
STK3, DDX19B, TGFB1, POM121C, EIF4A3, STK4, GPN1, CDAN1, TNPO2, RPAIN, DESI1
